GO term: negative regulation of apoptotic process in bone marrow cell
Species: Canis lupus familiaris
Database: Gene Ontology annotations
Description: Any process that stops, prevents, or reduces the frequency, rate or extent of the occurrence or rate of cell death by apoptotic process in the bone marrow.
Identifier: GO:0071866
Synonyms: down regulation of apoptosis in bone marrow; down-regulation of apoptosis in bone marrow; downregulation of apoptosis in bone marrow; negative regulation of apoptotic process in bone marrow; negative regulation of bone marrow cell apoptosis; negative regulation of bone marrow cell programmed cell death by apoptosis
Parent terms: is a negative regulation of apoptotic process; is a regulation of apoptotic process in bone marrow cell
Regulates: negatively regulates apoptotic process in bone marrow cell
Aspect: biological process
Evidence codes: IEA electronic annotation

Genes annotated directly (1):
- LEF1 (lymphoid enhancer binding factor 1): involved in, IEA
